Organism: Mus musculus
Source: miEAA, miRTarBase mature

microRNAs (6):
- mmu-miR-141-3p
- mmu-miR-15a-5p
- mmu-miR-181a-5p
- mmu-miR-190a-5p
- mmu-miR-200a-3p
- mmu-miR-425-5p

microRNA set: Olfm1
